Term: benign neonatal seizures
Species: Homo sapiens
Database: DISEASES (Jensen lab), knowledge channel; confidence from 1 to 5
Description: A neonatal period electroclinical syndrome that is characterized by tonic-clonic seizures in newborns occurring within the first seven days of life and ceasing within the first 15 weeks of life and has material basis in autosomal dominant inheritance of voltage-gated potassium channels or a chromosomal inversion.
Identifier: DOID:14264
Synonyms: benign neonatal convulsion; benign neonatal convulsions; Benign Neonatal Epilepsies; benign neonatal epilepsy; Benign Neonatal-Infantile Epilepsies; Benign Neonatal-Infantile Epilepsy
Parent terms: is a neonatal period electroclinical syndrome; is a Infant, Newborn, Diseases

Genes annotated directly (2):
- KCNQ2 (potassium voltage-gated channel subfamily Q member 2): confidence 5, MedlinePlus
- KCNQ3 (potassium voltage-gated channel subfamily Q member 3): confidence 5, MedlinePlus
